Gene set: adrenergic receptor signaling pathway (GO:0071875)
Species: Caenorhabditis elegans
Database: WormEnrichr library Coexpression Predicted GO Biological Process 2018
Set type: genes predicted for the term from their co-expression with genes already linked to it

Genes (200):
aat-5, abts-3, acr-12, acr-19, acr-2, acy-1, acy-2, aex-3, aex-6, amt-3, avr-14, bug-1, cab-1, cal-4, camt-1, capa-1, cat-1, ccb-1, cdka-1, cdkl-1, ceh-24, cha-1, che-12, cho-1, cka-2,
ckk-1, ckr-2, cle-1, clip-1, cmk-1, cpna-4, cpna-5, cwp-5, daf-37, daf-5, dat-1, dgk-1, dop-1, dop-2, dop-3, dop-5, dop-6, dyn-1, eat-4, egl-2, egl-21, egl-3, egl-36, egl-47, egl-8,
F10E7.9, F21D12.3, F43C9.2, F54C9.7, flp-1, flp-12, flp-18, flp-7, flp-9, frm-3, gar-1, gar-2, gbb-1, gbb-2, gcy-15, gcy-18, gcy-8, glc-3, glr-1, glr-3, glr-5, gnrr-4, gpa-14, gpa-2, gpa-3,
gpa-7, gpcp-1, ida-1, irk-1, jnk-1, K09E9.4, kcc-2, kcnl-2, kin-1, klu-1, kvs-1, lgc-30, lgc-38, lgc-39, lgc-4, lgc-41, lgc-46, lgc-56, lgc-57, lgc-58, lim-4, lite-1, lron-14, M03C11.1, madd-4,
marc-5, mec-1, mec-10, mec-17, mec-18, mec-2, mec-4, mec-7, mec-9, mgl-3, mod-1, mps-1, nac-3, nca-2, ncx-4, nlp-1, nlp-14, nmr-1, npr-1, npr-16, npr-18, npr-27, npr-28, npr-3, npr-4,
odr-2, olrn-1, pag-3, pde-1, pde-3, pde-4, pdfr-1, plc-1, ptl-1, ptp-3, qui-1, rab-3, rab-37, rbf-1, rga-6, rgs-3, rimb-1, sad-1, sbt-1, scd-2, ser-2, ser-3, ser-7, slo-2, snet-1,
sng-1, snn-1, snt-1, snt-3, snt-4, snt-7, sol-1, sta-1, sulp-1, syd-1, tag-180, tax-6, tbc-16, tbc-18, tbc-8, tig-2, tmc-1, tom-1, tpa-1, trk-1, trp-1, trp-2, twk-17, twk-29, twk-43,
tyra-2, tyra-3, ubc-17, ubc-21, unc-10, unc-103, unc-104, unc-13, unc-14, unc-17, unc-18, unc-2, unc-25, unc-36, unc-41, unc-43, unc-47, unc-58, unc-64, unc-7, unc-73, unc-77, unc-79, unc-80, unc-9
